Transcription factor: Sp8 (trans-acting transcription factor 8)
Species: Mus musculus
Database: DoRothEA, low-confidence levels D and E
Confidence scale: A (highest, curated) to E (lowest, predicted from motifs or co-expression)

Confidence E, positive mode of regulation (361):
Zfand2b, Acer2, Zfp784, Hacl1, Adamts10, Gfy, Azin2, Ptov1, Zfp687, Cnnm2, Cep63, 1700066M21Rik, Efcab11, Xlr5b, Ebna1bp2, Snrpn, Dcbld2, Mageb3, Mospd3, Slc5a3, Nucb1, Rap1gap, Pdlim7, Kcnip2, Hemk1,
Nkx2-3, Mcrs1, Cndp2, Btd, Nectin2, Toe1, Rwdd2a, Prune1, Ppfia1, Cdca3, Rab39a, Mroh2a, Ltk, Rsrp1, Kcne5, Dmrt1, Fhad1, Hsd17b8, Tedc1, Inpp5a, Atp8b2, Slc8b1, Ces1h, Chst1, Ndufa11,
Exoc6b, Bag5, Zfp239, Tmed1, Lrsam1, Jarid2, Spryd7, Coa8, Mrpl33, Ces2e, Bzw2, Pcgf5, Oaz1, Fscn1, Atosb, Lrif1, Irs4, Gpr68, Ddr1, Pde1c, Slc71a2, Phf13, Oard1, Podn, Fgd1,
Acot10, Usp5, Tmem50a, Mageb18, Ptprn2, Ptprs, Apbb1, Madd, Por, Zfp764l1, Itga7, Nlrp14, Fbxo22, Tusc3, Hpca, Myadm, Cks1b, Pola1, Commd2, Vldlr, Trappc14, Ces2f, Tecr, Sirt2, Plin5,
Cldn3, Sh2b2, Klf16, Niban3, Gmcl1, Zmynd15, Kncn, Afg3l2, Hexd, Amz2, Dalrd3, Atg4d, Slc4a2, Senp8, Ell, Rps6ka2, Coro7, Klhl5, Klc3, Unkl, Odad1, Bpnt1, Dnaaf1, Mkln1, Znrf4,
1810010H24Rik, Egr2, Ces2c, Calb2, Xlr5c, Zfp764, Cxcl16, Hsd17b14, Anapc13, Cars2, Avpr2, Mrps6, Lzts3, Tmx4, Syt17, Dpagt1, Ces1b, Xlr5a, Carhsp1, Fcho1, Wee1, Cd82, Ces2b, Atg2a, Egflam,
Fgfr3, Fam120b, Wasf3, Nfya, Mtnap1, Cul3, Serpinb5, Sh2b3, Dot1l, Mageb2, Kidins220, Dedd2, Wdr90, Ces2a, Ccdc167, Myo9a, Tyw1, Cntnap4, Runx3, Gdf6, Skap2, Rbm34, Septin10, Ascc1, Magix,
Impa1, Nxn, Usp20, Anapc16, Mutyh, Mtmr12, Mlec, Timm50, Sppl2b, Lsm11, Per1, Fam89a, Abhd4, Cmc1, Gne, Setd5, Tiparp, L1cam, Cd46, Ddx54, Sowahc, Cct2, Lrrc32, Ppp1r26, Shc1,
Usp42, Pou2f3, Ppm1g, Mylk, Mdga2, Ascc2, Casc3, Tprn, Atat1, Clcnkb, Col13a1, Ctag2l1, Gga2, Asah1, Ablim2, Tesmin, Dtx4, Zfp652, Mbd2, Hey2, Cilp2, Irf6, Ergic3, Kank2, Kcnk13,
Dact3, Ces1c, Idh3a, Myl10, Suco, Tsen34, Twsg1, Fbxo31, Cdhr1, Sox15, Ppp2r2a, Chac1, Tmem44, 9930012K11Rik, Sc5d, Mov10, Cnot6l, Rapgef3, Ces1d, Tmem130, Copg2, Prap1, Tjp3, Nfkbib, Asf1a,
Clcnka, C1d, Rnf212b, Hycc1, BC005624, Hook3, Mindy1, Slc30a10, Atp6v0d1, Ankrd12, Htt, Foxc2, Hsdl1, Klc1, Zbtb49, Apoo, Tesk1, Tdp1, Itfg1, Rita1, Dnajc1, Eml2, Akt1, Nme9, Ubl3,
Alad, Cbln1, Mark2, Eef1akmt3, Slc2a4, Rubcnl, Lyar, Otop1, Avpi1, Ces2g, Trpv3, Clic4, Tmem120a, Cnot8, Gtf2f2, Dock5, Clybl, Dtd1, Mccc2, Gigyf2, Fzr1, Ddit4, Bace2, Pld6, Eif3j1,
Tex30, Phkb, Eif3j2, Ulbp1, Azin1, Smarca4, Impdh1, Ddah2, Ciao2b, Triqk, Coro1c, Cpeb4, Phf20, Ctag2l2, Lpin1, Rhbdf2, Aspdh, Acot9, Denr, Vmac, Papolg, Lypla1, Dnajb1, Rev1, Wasl,
Pnrc1, H2bc14, Slc25a10, Wdr81, Selenos, Fosb, Fbxl19, Ndufaf3, Ctag2, Ces1g, Ccdc107, Bbs9, Lonrf1, Zfp335, Rnf2, Pgm3, Chd4, Pbx4, Adad2, Mafk, Tbc1d13, Efhc1, Rest, Fam167a, Pip4p1,
Mageb1, Eps8l2, Dock9, Pisd, Synj1, Mrps9, Trp53bp1, Swi5, Gprin2, A930018P22Rik, Tent4b
